Positive regulators of torso signaling pathway (TORS-P)
Drosophila melanogaster, FlyBase signaling pathways

Identifier: FBgg0000936
Parent terms: subgroup of Torso signaling pathway (TORS)

Members (2):
- Src64B (Src oncogene at 64B)
- 14-3-3zeta (14-3-3zeta)
